# SLC1A7

Organism: Homo sapiens
Source: miEAA, miRTarBase mature

microRNAs (11):
hsa-miR-221-5p hsa-miR-3064-5p hsa-miR-4660 hsa-miR-4793-5p hsa-miR-604 hsa-miR-647 hsa-miR-6501-3p hsa-miR-6504-5p hsa-miR-6736-3p hsa-miR-6762-3p hsa-miR-8073
